Organism: Homo sapiens
Source: ChEA3, ReMap ChIP-seq library
Content: genes near the strongest ChIP-seq peaks of the factor, merged over experiments

Putative targets (1454):
MIR5188, UBC, PER1, MIR6883, RNU6-927P, CIRBP, VAMP2, MIDN, CIRBP-AS1, SNORD118, CCDC9, ATP5F1D, MALAT1, TMEM107, BBC3, BHLHE40-AS1, PHF23, DUSP1, FAM174C, TRIM7, DVL2, GABARAP, BHLHE40, CBARP, MIR4530,
LINC01962, BORCS6, ZFP36, HES7, NEAT1, PLEKHG2, FOSB, MIR3190, NR1D1, GSK3A, ERCC1, ERF, ZFP36L1, MIR324, ELP5, TRIM41, MIR4638, LINC00324, AURKB, ALOXE3, CTDNEP1, HEXIM1, MT-ND3, MT-TR, MT-TG,
MT-ND4L, MT-ND4, DLG4, MIR21, KRT7, MT-CO3, EPHA2, MT-TH, MT-TS2, MT-ATP6, MT-TL2, MT-ND5, MT-ATP8, MT-TK, KRT7-AS, MT-CO2, MT-TD, MT-TS1, MT-CO1, MT-TY, MT-TC, MT-TN, CIC, MT-TA, MT-TW,
MT-ND2, MT-TM, MT-TQ, MT-TI, KRT86, SERPINE1, MIR6775, RNU6-450P, MT-ND1, MT-TL1, MT-ND6, MT-TE, MT-CYB, ACADVL, PLCD3, KLF6, ACBD4, MT-RNR2, MT-TV, MT-TT, PPM1N, MT-TP, LINC02288, MT-RNR1, LINC00963,
MT-TF, IER2, STX10, INAFM1, HEXIM2, CCDC85B, NANOS3, FIBP, HMGN4, IRF2BPL, ESYT1, ZC3H10, ACTN4, MCL1, DDIT4-AS1, DLGAP1-AS2, RPL41, OR6S1, DDIT4, ADAMTSL4-AS1, FOSL1, GDF15, PNPLA2, MIR612, FTL,
ZNF213-AS1, SMAD3, HSP90AB1, MED29, LINC01730, PAF1, MIR6088, TBC1D17, SNORA52, RN7SL600P, CLDN6, MIR23A, THOC6, PIDD1, HCFC1R1, KDM6B, MIR27A, RPLP2, PNKP, HSPB1, AKT1S1, MIR24-2, SCARB1, SNORA78, AP1S1,
SNHG9, MAFK, RNF151, TBL3, CRACR2B, RPS2, CTSW, TNFRSF12A, SOCS3, TRIB3, CDC42EP1, RN7SL473P, SLC38A2, IRF2BP2, RTN2, MSL1, SNORA64, H4C8, EEF2, SNORA10, RPS16, AP5S1, LASP1, MIR4647, PTOV1-AS2,
SDC4, SNORD37, FGA, SUPT5H, CD151, MIR3189, BAX, EFNA2, PFN1, LINC01714, BCL3, MIR4653, ENO3, ZNF213, TRIB1, CLDN9, MILIP, MAFG, CLDN7, EFEMP2, TNFRSF1A, CYP27B1, EEF1AKMT3, CDK4, MARCHF9,
SHC1, CKS1B, RNASE4, NDUFB10, ANG, FGB, MRPL24, MIR4258, DLGAP1-AS1, SLC35B2, MIR4749, METTL1, RN7SL391P, SYT5, RPL23, CDT1, LINC00592, EIF1, LINC02874, SLC7A5, TM7SF2, MIR3128, EEF1G, FLAD1, ZNHIT2,
SLC33A2, PCK1, SNORA21, GPT, HNRNPL, PFAS, UPK2, LENEP, CTC1, RNU7-195P, RPL3L, ARHGDIA, PTOV1-AS1, H4C2, NME1, BCL9L, NME1-NME2, H3C2, MZF1, NOXO1, GFER, RNU6-993P, PRCC, TMEM88, MIR4505,
ZBTB7B, RNU1-7P, MIR4492, PTOV1, SYS1, MIR6747, HJV, PPP1R16A, MIR4750, MIR181C, H2AC4, SNORA21B, MIR181D, SIRT7, MIR4284, P4HB, DAPK3, ALYREF, PA2G4, FOXH1, RNASE11, NPB, ANAPC11, BICDL2, SNORD83B,
VGF, OLMALINC, RECQL4, LRRC14, MRPL49, ID3, SNORD83A, SYS1-DBNDD2, PIEZO1, PANDAR, CDKN1A, NAGLU, FAU, KIFC2, ZFTRAF1, AHNAK, LINC01556, STX1A, ID1, ELF3-AS1, ZNF526, MZF1-AS1, UBE2M, HSD17B1, DEDD2,
CYB5D1, LINC01970, ISG20L2, CSNK1D, PCYT2, CHMP2A, METTL25B, PTPRH, ALAS1, PYGO2, GADD45B, SYNGR3, PGPEP1, RHOF, RNU6-471P, LSM4, SCYL1, VASP, MIR3193, PYCR1, ABT1, SLC25A11, MKNK2, APRT, RNF167,
RNU6-384P, MIR3143, LINC01089, MIR5684, SLC25A22, SNORD43, SREBF1, H2AC12, BCL6B, H2BC12, LINC01348, NRSN2-AS1, H4C1, MIR29B1, ZMYND8, TM4SF1, TM4SF1-AS1, POLR2L, SETD1B, KLF16, CYP24A1, AMPD3, RN7SL236P, CFL1, TSPAN4,
MT2A, MIR497HG, COA7, CLU, JUNB, ELF3, LINC00184, RN7SL688P, MIR29A, PANO1, MIR497, MIR195, U2AF2, NRSN2, SNORD96A, H3C1, MAFF, RPL3, VAC14-AS1, DBP, SPAG9, MIR6843, ENO1, MIR6807, ENO1-AS1,
CXCL2, MIR3188, LINC01354, RN7SL513P, SPAG7, TSFM, LINC01270, BACC1, SNHG25, HM13-AS1, SNORD104, JUND, SLC39A14, SNORA50C, ADM, MYADML2, SNORD95, DNAAF3, MIR4257, TUT1, RPL18, SPHK2, RN7SL2, H4C9, MIR8085,
PLK3, PPP1R15B, IRF2BP1, GSN-AS1, LINC01775, S100A2, RN7SL121P, METTL23, JMJD6, INHBE, CLCF1, MTHFD2L, PARD6B, SLC16A13, RNU6-304P, RNASEK-C17orf49, CCDC106, CSRNP1, ARRB2, MUS81, MIR6864, RNASEK, NFKBIE, C11orf68, ALOX12-AS1,
GLI1, GYS1, DRAP1, RUVBL2, AGAP2, FTH1, TLCD1, CATSPERH, H1-1, MIR6865, HCG11, VPS51, RNVU1-6, EFNA1, LRRC8A, NEK8, KYAT1, PBXIP1, C5AR1, COASY, AP2S1, USP3, TRNP1, RNF215, RNU6-564P,
LINC01719, RNU4-1, HDGF, ECH1, TBC1D22A, BAHCC1, HNRNPF, SNORD4B, RIN1, EEIG1, RNU4-2, SNORD42A, H2AC11, TRIM28, PTP4A2, SIRT4, LRRC25, ABHD17A, MIR6784, MFSD11, PLA2G6, H2BC3, H2BC11, HES1, TERF2,
SNORD4A, NR1D2, MIR636, DYNLT4, CEACAM16, RNU1-108P, ERN1, EEF2K, CDC25B, CA11, RN7SL525P, ADAMTSL4, CENPB, SRSF2, PELP1, PLEKHG6, HMOX1, SACK1C, NKIRAS1, SACK1E, DPM2, AVPI1, ZNF771, GPRC5A, VTRNA1-1,
RN7SL265P, PGS1, SERTAD3, IFRD2, CREB3L4, MIR661, SLC25A25-AS1, ACSL5, BRMS1, SNORD42B, TMEM105, MMP25, DPP9, MIR6737, ETS2, SLC39A1, RNU6-1238P, H3C3, INTS1, MIR6740, S100A3, S100A4, LRRC24, SULT2B1, MTFP1,
LAMA5, ZFAND2A, BTBD19, APEX1, RPL23A, BEST2, VMA12, POLDIP2, KCTD2, BICDL3P, LIVAR, OSGEP, SLC50A1, LMNB2, ZNF581, RN7SKP239, NAA80, HYAL3, EHD1, MT1E, GADD45A, TONSL, UQCRHL, MIR6787, NME2,
PIP4P1, CRTC2, ZNF580, ITPRIP, TRIM47, TENT5B, FOSL2, E4F1, RNU6-362P, MIR6872, BEST4, SEMA3B, CLMN, TUSC2, SEMA3B-AS1, PLRG1, SEPTIN1, RNU6-1088P, TNFAIP1, H4C5, IFT20, HS1BP3-IT1, SNORD3J, FUT1, CEBPB,
POLD4, FGF21, MTUS1, APOC1, ARHGEF19-AS1, RHOB, MIR192, CUEDC2, HINT3, MIR194-2, CEBPB-AS1, MRPL55, RAB34, PSD, DCUN1D3, MIR6751, ERI2, LYRM1, S100A5, B4GAT1, PPP1R15A, IZUMO1, LSMEM2, AMN1, PLEKHH3,
HYAL2, LINC01909, RASSF1-AS1, ZNF653, H2BC7, CLIP1-AS1, TNNI3, H2AC7, MIR4723, FAM174B, LINC01303, STUB1, YWHAG, ABHD2, SPSB2, SPMAP1, MYL6B, JMJD8, MIR425, RACK1, RASIP1, MIR194-2HG, ABHD11, NDUFAF3, MIR4740,
TUBA4A, ABTB2, ZFPL1, MIR146B, MIR191, CAPN2, DNAJB2, CDCA5, MLX, TRIP6, H3C4, RHOT2, VTRNA1-2, CSTB, THAP11, COQ4, LONP1, SFR1, RHBDL1, C1orf35, TRUB2, MIR6875, ABALON, FBXL15, CATSPERD,
CD248, ZNF598, MIR6728, C8orf82, PDK2, WDR90, NPW, DHDH, PGP, SNORA80C, RNU6-20P, S100A6, SGCA, LINC01910, RPL27, SLC16A3, FOS, RN7SL573P, RNU6-502P, LINC01151, DALRD3, SACK1C-AS1, GLRX2, PIP5KL1, NAT14,
NOTUM, ZMAT2, LGALS2, MIDEAS, ZNRD2, PRDX2, ZNRD2-DT, TRAF4, WDR6, SSC5D, EIF6, ZBTB45, IQCN, HERPUD1, TUBA4B, POLR2E, HOXA5, NAIF1, SLC25A25, FBXL18, CEND1, ERRFI1, RASSF1, CDK5, RN7SL62P,
RNU6-481P, ZMYND10-AS1, ANXA2, SCAF1, MIF4GD, JTB, TSPAN31, HOXA4, LRRC23, APOE, TRIM27, SLC4A2, MIR637, GALE, MXRA7, GLB1L, STK16, TMEM151B, GASAL1, NUTF2, WBP2, GP1BA, ITGB1-DT, HMGA1, WDR74,
RNU2-2, SARM1, PIAS4, MSRB1, MIR378D2, FAM89B, HOXA-AS3, SPACA4, ODAD1, LINC01273, FBXO31, LINC00189, LIAS, RPL9, PLEKHA4, MIR3175, HYAL1, BACH1, MTA2, ITGB1, DPM3, KLF9, PTMA, MIR6835, CHMP4A,
KRT18, RNY4, BCL2L1, MRPL58, CENPT, SEBOX, REXO1, MDS2, FURIN, RRAS, SLC25A10, MAP1LC3B, MDP1, EMP3, HM13, ABLIM3, WDR24, ATP5PD, RNU7-1, C10orf95-AS1, C12orf57, IFI35, CNOT1, RHPN2, C10orf95,
BTBD2, HOXA6, BRICD5, TFAP4, RN7SL833P, CAPZA2, MRPL12, GALK1, KRT8, KRT80, RN7SL734P, LYPLA2, NTMT1, GET3, H4C4, MIR6750, LINC02292, SPEF1, PIH1D1, ZMYND10, CDC42EP4, ALDH16A1, ENO2, FRMD8, HAPSTR1,
RN7SL3, SRRT, ZNF184, SBF2, TAF6L, SLC16A11, NDOR1, MGAT4B, TLR9, SNORD38A, TMEM203, PTPN6, KLHDC4, TAGLN2, HOXA3, RN7SL219P, PPP1R9B, GREP1, AFF1, SQSTM1, PPRC1, SNORA48, EIF4A1, CDC73, ELP3,
RNU1-52P, MIR1244-1, TRIR, SERPINA1, BCL6, SNORD46, MDM4, SNORD10, CAPN10-DT, GPS2, NEURL4, TMEM143, CAPN10, IGFBP4, CYB561D2, NPRL2, PRR19, SNORA67, CD68, SESN2, SNORD55, PCNA, FXYD1, CDS2, SYNGR4,
NOL3, BCL2L12, GPX4, IRF3, EHBP1L1, MT1M, RNU6-317P, TPRN, ATN1, SLC12A9-AS1, TBC1D10C, MED11, ZNF628, SECISBP2, CHD2, SPRED2, NEMF, RPS8, SLC2A4, ASIC3, LIF-AS1, HSF4, KANK3, SERTAD1, SIAH2-AS1,
RNU1-88P, TONSL-AS1, PNP, FLNB-AS1, DHRS3, RRP1, ZNF775, TMEM179B, MATCAP1, ITGA3, MCOLN1, MIR22HG, FBXL16, WWC1, ALDH3B1, MCFD2, SLC25A19, FOXA3, RN7SL636P, CLIC4, TRIP10, ANGPTL4, TPGS1, TSNAXIP1, PPP1R35,
MIR7974, PLIN2, LGI4, RANBP10, REPIN1, TUBG2, DCTPP1, GPR108, WDR81, TPI1, PTP4A1, NOLC1, CLCN6, SIAH2, TRMT112, PRDX5, ATP8B1, ALB, CNTNAP1, ZNF512B, RNVU1-34, LINC01132, SYMPK, FXYD7, SNORD22,
RINL, DNASE1L2, NUGGC, ZNF48, PEDS1, PEDS1-UBE2V1, MPDU1, MARS1, DNASE1L3, H1-2, MYL12A, STK40, METTL27, SLC20A1, MIR6791, MYH9, MIR200CHG, DNAJC30, AMDHD2, PNPLA6, MIR200C, SNORD30, C9orf50, RNF208, FEM1A,
TRADD, ROM1, ZC3H4, MIR141, MTHFR, RNU7-107P, ECSIT, FBXL8, SYVN1, CASC19, RNASEH2A, SAE1, MAP3K12, EML3, TRIAP1, GATC, RBM42, LTBP3, MCRIP2, PAFAH1B3, LINC02482, MIR6749, GUK1, PIM3, TARBP2,
TMEM230, TSSK4, BUD23, MIR6516, TULP2, SCARNA16, MRFAP1L1, PCBP2, SNORD28, LINC02453, NUCB1, PSAP, MOGS, SEC14L2, PPP1R13L, MBNL2, RIC1, EIF5A, PRR14, LTBP4, PTGES2, ARHGAP45, METTL26, LINC01792, S100P,
TMEM184A, PEX12, CD7, PITHD1, POLR1G, MAP2K3, METRN, BCAT2, SNORD27, PTGES2-DT, ESRRA, AP2B1, MIR6821, GPT2, MIR6748, LINC02481, SOX12, ELOA-AS1, SLC35F6, CENPA, SPG7, ANKRD11, RN7SL329P, LINC01816, ADORA2A-AS1,
TNNT1, PHLDA3, SNORD26, ITGA7, BLOC1S1, MRPL53, RNU6-1031P, CNOT12, MYL6, ANKRD40, SNORD25, RAB13, MIR6893, BCL2L2-PABPN1, TNPO2, RDH5, LAMA5-AS1, B3GNT9, DCST2, SNHG1, SCARNA12, CSRP1, HOXA7, TAT-AS1, RAD23A,
DCST1, ROCK2, SLC3A2, RNU5B-1, SMIM29, CASC3, TBCCD1, TAT, ZNF19, NARF-IT1, EPAS1, WBP1, MRPL48, LINC01271, ERBB3, CCR10, TMEM223, CYSRT1, GAPLINC, S100A16, ABCB6, HARS1, RARA-AS1, BLVRB, MIR6514,
SH2B3, SLC68A1, CAPNS1, PHB2, ATXN1, MEF2D, UPB1, SAMD10, RN7SL215P, PARP16, FOXO3, EMG1, UBE2V1, TMEM120B, UNC93B1, MLXIP, GADD45GIP1, ATP6V0C, RBCK1, LIF, SPATA2L, TTC31, HBP1, RNU1-133P, VTRNA1-3,
CCDC142, ANKMY1, PRR13, CFAP58-DT, H2BC10, FLT3LG, SNORD7, LAMB3, DENND4B, GTF3C2, TSKU, ABCC2, HARS2, EXOC3L1, ENSA, KCNN4, RN7SL706P, PITPNM2-AS1, RNU6-2, H2BC8, G0S2, RPS6KB2, SPTBN4, JUP, TMEM259,
STX5, CFAP58, PNPO, MIR7850, PLTP, PRPF6, SP2-AS1, NFE2L1, MIR22, FBRS, H2AC8, ATP5IF1, CS, CASP9, TCEA2, PPP1R3E, INO80B-WBP1, INO80B, SOX18, MIR1208, MIR3153, RNU7-160P, DNAJC16, SOCS2, HSD17B14,
PIK3C2B, PHLDB2, RNU6-1061P, OR1F1, ANKZF1, SLC25A45, ATG9A, MBLAC1, PCBP1-AS1, EDF1, GZF1, PSMB6, MIR3620, HDAC5, MT1A, RARA, SLC51B, EXOC3L4, CFAP45, ZCWPW1, PXN, SNHG20, SEC14L1, ZNF784, MIR4259,
ANXA1, BACH2, KIF3C, LINC00880, RNU5F-1, LINC02289, LINC01431, PPP1CA, SCAMP4, ARHGAP9, ANTKMT, FAM131A, ANGPTL6, TUFT1, MEPCE, RNF224, MARVELD1, MMP24OS, FGG, RNU5A-1, KMT5C, BEST1, ADAT3, ZNF205, RUNDC1,
RN7SL619P, CARINH, PPAN-P2RY11, PPAN, GGA3, PRMT1, PTGES3L-AARSD1, E2F4, MYL11, CKS2, NQO2, SCD, LINC01011, NDUFS8, MIR6786, PTGES3L, NXF1, SLC7A2, SLC35A4, YBX2, TAF6, ABCB8, CNPY4, APBB3, N4BP1,
SNHG30, NEURL2, MAMSTR, TECR, CATSPERZ, VTN, VTRNA2-1, SLC17A7, MIR6831, CARNS1, H2BC4, MIR4738, CDC37L1-DT, KLC1, OR2V2, ABCC3, ANXA3, CDC37L1, TPT1-AS1, RECQL5, TPT1, TGFBR2, H2AC6, MYC, ID2,
RNU6-930P, FAAP100, PROCA1, SAP30BP, DYNC1H1, SOCS2-AS1, ZNF689, CREB3L3, RNPEPL1, CHLSN, MRPS7, TBC1D10B, UNK, STK11, PMVK, RN7SL363P, C15orf62, H2BC13, STRN3, PC, SNORA70, E2F2, BAG5, SNORD66, H2AC13,
MLST8, RN7SL471P, MIR6822, EFCAB12, DAND5, CERK, DUS3L, CEP95, COA8, LDLR, TMEM150B, IMPDH2, CNN2, PLAU, MIR4651, BYSL, ACY1, MED20, ABHD14B, RNY4P36, PRRT3-AS1, H2AX, SERPINA3, NR6A1, GPR137,
CNPY2, CHMP1B, COPZ2, MNT, F2RL1, CCDC124, LINC00887, CRABP2, SIK3, EIF4B, SLC27A4, UBXN1, THBS3, MIR152, MTX1, GCHFR, CCDC88B, PRRT3, H3C8, SNORD105, SLC34A3, FXYD5, PCBP2-OT1, DCAF11, TMEM115,
OGDH, H3C10, ABCA7, MIR554, PDXK, EPHB4, NEDD8-MDP1, DNAJC8, LINC01012, SPATA6L, GMPR2, MBD6, S100A14, NEDD8, SCO2, TFPI, COL1A1, YIPF2, TIMM29, TNFAIP3, CTSA, NPFF, MADCAM1, BCL10, CHMP1B-AS1,
DDIT3, TM9SF1, LINC02457, NRL, CASC11, ZNF672, MAP3K14, CLIP1, ZNF358, SH3GL1, VPS37B, DEPP1, UCKL1, MIR6782, SNAPC5, NHERF2, NARF-AS1, SNRPD2, FBXO46, QPCTL, NDST1, GLRX5, GRB7, TMBIM1, GPATCH1,
MICOS13, NDST1-AS1, SLC2A1-DT, SCARNA13, PRR15L, MIR7155, MIR4512, ISG20, MYPOP, SLC2A1, DNAJB11, ZNF778, VPS9D1-AS1, LINC00173, CACYBP, SENP3-EIF4A1, ATXN7L3, MIR6515, MTTP, TRMT10A, C2CD2L, MIR5047, EEF1E1-BLOC1S5, FES, MIR153-1,
SNORA31, EEF1E1, SLC12A9, EPN1, SARS1, ABHD14A-ACY1, SMG9, EIF3K, RNU5D-1, MPV17, SRA1, CARD10, MIR3064, HOMEZ, INHBC, MIR616, VAMP5, NFKBIB, GSTO2, SPC24, MIR4482, SIRT2, LBHD1, PLA2G1B, ZFP91-CNTF,
HSD11B1L, ZFP91, AP4S1, MIR1229, ID2-AS1, SOX15, RMDN3, RPS21, PCBP4, H3-3B, TMEM134, SNHG10, BLOC1S4, ZFAND3, LINC02004, ACAP1, RPS27, UQCC3, MAP4K1, GGCX, VAMP8, OLFML2A, NAT16, FLYWCH2, RNU6-495P,
NIT1, PFDN2, DUSP6, ZNF692

Transcription factor: ATF3 (activating transcription factor 3)
